Organism: Xenopus tropicalis
Source: Alliance of Genome Resources disease annotations
Evidence codes: IEA electronic annotation

Associated genes (1):
- smarca2 (SWI/SNF related BAF chromatin remodeling complex subunit ATPase 2): implicated via orthology, IEA based on SMARCA2 (Hsa)

Disease: blepharophimosis-impaired intellectual development syndrome
A syndrome that is characterized by a distinct facial appearance with blepharophimosis and global development delay and that has material basis in heterozygous mutation in the SMARCA2 gene on chromosome 9p24.
Identifier: DOID:0081442
Synonyms: BIS; SMARCA2-related blepharophimosis-intellectual disability syndrome
Parent terms: is a autosomal dominant disease; is a blepharophimosis; is a intellectual disability; is a syndrome
